Organism: Homo sapiens
Source: Enrichr library Virus-Host PPI P-HIPSTer 2020
Set type: human proteins that interact, or are predicted to interact, with a virus or viral protein
Resource: http://phipster.org/

Genes (70):
- A8MQB9
- AFG2B (AAA ATPase AFG2B)
- ANK1 (ankyrin 1)
- ANK2 (ankyrin 2)
- ANK3 (ankyrin 3)
- ANKEF1 (ankyrin repeat and EF-hand domain containing 1)
- ANKK1 (ankyrin repeat and kinase domain containing 1)
- ANKRD17 (ankyrin repeat domain 17)
- ANKRD19P (ankyrin repeat domain 19, pseudogene)
- ANKRD20A1 (ankyrin repeat domain 20 family member A1)
- ANKRD20A4P (ankyrin repeat domain 20 family member A4, pseudogene)
- ANKRD28 (ankyrin repeat domain 28)
- ANKRD44 (ankyrin repeat domain 44)
- ANKRD62 (ankyrin repeat domain 62)
- ASB3 (ankyrin repeat and SOCS box containing 3)
- ASB4 (ankyrin repeat and SOCS box containing 4)
- ASB5 (ankyrin repeat and SOCS box containing 5)
- ATAD3A (ATPase family AAA domain containing 3A)
- ATM (ATM serine/threonine kinase)
- BCS1L (BCS1 ubiquinol-cytochrome c reductase complex chaperone)
- BRCA1 (BRCA1 DNA repair associated)
- CDKN2A (cyclin dependent kinase inhibitor 2A)
- ESPN (espin)
- FANK1 (fibronectin type III and ankyrin repeat domains 1)
- FIGNL1 (fidgetin like 1)
- FN1 (fibronectin 1)
- GRB2 (growth factor receptor bound protein 2)
- ILK (integrin linked kinase)
- KATNAL1 (katanin catalytic subunit A1 like 1)
- KATNAL2 (katanin catalytic subunit A1 like 2)
- KIDINS220 (kinase D interacting substrate 220)
- MIB1 (MIB E3 ubiquitin protein ligase 1)
- NFKB1 (nuclear factor kappa B subunit 1)
- NOTCH3 (notch receptor 3)
- NOTCH4 (notch receptor 4)
- OSBPL1A (oxysterol binding protein like 1A)
- POTEB2 (POTE ankyrin domain family member B2)
- POTEC (POTE ankyrin domain family member C)
- POTED (POTE ankyrin domain family member D)
- POTEG (POTE ankyrin domain family member G)
- POTEH (POTE ankyrin domain family member H)
- POTEM (POTE ankyrin domain family member M)
- PPP1R12B (protein phosphatase 1 regulatory subunit 12B)
- PPP1R16B (protein phosphatase 1 regulatory subunit 16B)
- PSMC1 (proteasome 26S subunit, ATPase 1)
- PSMC4 (proteasome 26S subunit, ATPase 4)
- PSMC6 (proteasome 26S subunit, ATPase 6)
- PSMD10 (proteasome 26S subunit, non-ATPase 10)
- RAD23B (RAD23 nucleotide excision repair protein B)
- RIPK4 (receptor interacting serine/threonine kinase 4)
- SFN (stratifin)
- SPG7 (SPG7 matrix AAA peptidase subunit, paraplegin)
- SRC (SRC proto-oncogene, non-receptor tyrosine kinase)
- STAT1 (signal transducer and activator of transcription 1)
- TANC2 (tetratricopeptide repeat, ankyrin repeat and coiled-coil containing 2)
- TAP2 (transporter 2, ATP binding cassette subfamily B member)
- TERF1 (telomeric repeat binding factor 1)
- TERF2 (telomeric repeat binding factor 2)
- TK1 (thymidine kinase 1)
- TNKS2 (tankyrase 2)
- TRPA1 (transient receptor potential cation channel subfamily A member 1)
- UBC (ubiquitin C)
- VCP (valosin containing protein)
- YME1L1 (YME1 like 1 ATPase)
- YWHAB (tyrosine 3-monooxygenase/tryptophan 5-monooxygenase activation protein beta)
- YWHAE (tyrosine 3-monooxygenase/tryptophan 5-monooxygenase activation protein epsilon)
- YWHAG (tyrosine 3-monooxygenase/tryptophan 5-monooxygenase activation protein gamma)
- YWHAH (tyrosine 3-monooxygenase/tryptophan 5-monooxygenase activation protein eta)
- YWHAQ (tyrosine 3-monooxygenase/tryptophan 5-monooxygenase activation protein theta)
- YWHAZ (tyrosine 3-monooxygenase/tryptophan 5-monooxygenase activation protein zeta)

Gene list: Coxsackievirus A18 2C protein
